Chromosome 5
Mus musculus, miEAA, miRBase Chromosomes mature

microRNAs (93):
- mmu-let-7k
- mmu-miR-106b-3p
- mmu-miR-106b-5p
- mmu-miR-1187
- mmu-miR-12197-3p
- mmu-miR-12198-3p
- mmu-miR-12199-3p
- mmu-miR-12200-3p
- mmu-miR-12200-5p
- mmu-miR-1960
- mmu-miR-1961
- mmu-miR-218-1-3p
- mmu-miR-218-5p
- mmu-miR-25-3p
- mmu-miR-25-5p
- mmu-miR-3097-3p
- mmu-miR-3097-5p
- mmu-miR-339-3p
- mmu-miR-339-5p
- mmu-miR-3473e
- mmu-miR-3965
- mmu-miR-3969
- mmu-miR-467g
- mmu-miR-5098
- mmu-miR-5619-3p
- mmu-miR-5619-5p
- mmu-miR-5625-3p
- mmu-miR-5625-5p
- mmu-miR-574-3p
- mmu-miR-574-5p
- mmu-miR-6240
- mmu-miR-6414
- mmu-miR-6415
- mmu-miR-6417
- mmu-miR-6418-3p
- mmu-miR-6418-5p
- mmu-miR-671-3p
- mmu-miR-671-5p
- mmu-miR-701-3p
- mmu-miR-701-5p
- mmu-miR-702-3p
- mmu-miR-702-5p
- mmu-miR-7024-3p
- mmu-miR-7024-5p
- mmu-miR-7025-3p
- mmu-miR-7025-5p
- mmu-miR-7026-3p
- mmu-miR-7026-5p
- mmu-miR-7027-3p
- mmu-miR-7027-5p
- mmu-miR-7028-3p
- mmu-miR-7028-5p
- mmu-miR-7029-3p
- mmu-miR-7029-5p
- mmu-miR-703
- mmu-miR-7030-3p
- mmu-miR-7030-5p
- mmu-miR-7031-3p
- mmu-miR-7031-5p
- mmu-miR-7032-3p
- mmu-miR-7032-5p
- mmu-miR-7033-3p
- mmu-miR-7033-5p
- mmu-miR-7034-3p
- mmu-miR-7034-5p
- mmu-miR-7035-3p
- mmu-miR-7035-5p
- mmu-miR-7036a-3p
- mmu-miR-7036a-5p
- mmu-miR-7036b-3p
- mmu-miR-7036b-5p
- mmu-miR-7037-3p
- mmu-miR-7037-5p
- mmu-miR-7038-3p
- mmu-miR-7038-5p
- mmu-miR-7039-3p
- mmu-miR-7039-5p
- mmu-miR-721
- mmu-miR-7229-3p
- mmu-miR-7229-5p
- mmu-miR-7230-3p
- mmu-miR-7230-5p
- mmu-miR-7647-3p
- mmu-miR-7647-5p
- mmu-miR-7689-3p
- mmu-miR-7689-5p
- mmu-miR-8115
- mmu-miR-8116
- mmu-miR-8117
- mmu-miR-879-3p
- mmu-miR-879-5p
- mmu-miR-93-3p
- mmu-miR-93-5p
